Organism: Homo sapiens
Source: DSigDB
Evidence: text mining of abstracts

Genes named with it (4):
- HLP (hyperkeratosis lenticularis perstans): PMID 23616950, 23121278, 23746300, 23746300, 24805065, 24805065
- SRY (sex determining region Y): PMID 23392460, 23337366, 21412057, 24375014, 22849516, 23187937
- SIGLEC7 (sialic acid binding Ig like lectin 7): PMID 23413196, 23413196, 20698725, 23363694, 23363694
- CD4 (CD4 molecule): PMID 24710918, 21412057, 24039438, 21811136, 24584107, 24100879

Compound: Cobicistat
